ODEVIXIBAT
Homo sapiens, Harmonizome dataset DGIdb Drug Targets 2026

Link: https://dgidb.org/results?searchType=drug&searchTerms=ODEVIXIBAT
Set type: drug
Association: protein-drug associations by data aggregation and curation
Measurement: association by data aggregation

Genes (8):
ATP8B1, TJP2, MYO5B, JAG1, SLC10A2, ABCB4, NOTCH2, ABCB11
